LRRC75A
Homo sapiens, miEAA, miRTarBase mature

microRNAs (6):
- hsa-let-7b-3p
- hsa-miR-1253
- hsa-miR-335-5p
- hsa-miR-4251
- hsa-miR-4714-3p
- hsa-miR-6770-5p
